Organism: Mus musculus
Source: Rat Genome Database disease ontology annotations
Evidence codes: IMP mutant phenotype

Genes annotated directly (1):
- Tnf (tumor necrosis factor): IMP PMID:23996384

Further genes annotated to more specific terms (1):
Naa80

Disease: High-Frequency Hearing Loss
Hearing loss in frequencies above 1000 hertz.
Identifier: DOID:9008455
Synonyms: high frequency deafness
Parent terms: is a sensorineural hearing loss; is a Hearing Loss
Child terms with annotated genes: auroneurodental syndrome (1)
